Disruptive, Impulse Control, and Conduct Disorders
Homo sapiens, Enrichr library DisGeNET

Set type: genes associated with a disease
Resource: https://www.disgenet.org

Genes (20):
- ANKK1 (ankyrin repeat and kinase domain containing 1)
- APRT (adenine phosphoribosyltransferase)
- CCNB1 (cyclin B1)
- COMT (catechol-O-methyltransferase)
- DRD1 (dopamine receptor D1)
- DRD2 (dopamine receptor D2)
- DRD3 (dopamine receptor D3)
- DRD4 (dopamine receptor D4)
- ENTPD1 (ectonucleoside triphosphate diphosphohydrolase 1)
- FLG (filaggrin)
- FOSB (FosB proto-oncogene, AP-1 transcription factor subunit)
- GADD45A (growth arrest and DNA damage inducible alpha)
- GRIN2B (glutamate ionotropic receptor NMDA type subunit 2B)
- IL1A (interleukin 1 alpha)
- LMNA (lamin A/C)
- LMO3 (LIM domain only 3)
- RYR2 (ryanodine receptor 2)
- SLC6A3 (solute carrier family 6 member 3)
- TNF (tumor necrosis factor)
- WDTC1 (WD and tetratricopeptide repeats 1)
